Organism: Danio rerio
Source: Alliance of Genome Resources curated wild-type expression
Aspect: zebrafish anatomy

Genes expressed here (185):
- tubgcp3: (Larval:Protruding-mouth, RNA in situ) PMID:31178691; (Larval:Day 5, RNA in situ) PMID:31178691
- ddb1: (Larval:Protruding-mouth, RNA in situ) PMID:26225764; (Hatching:Long-pec, RNA in situ) PMID:26225764
- pax6a: (Adult, immunohistochemistry); (Juvenile:Days 45-89, RNA in situ) PMID:16872490
- epb41l5: (Larval:Days 7-13, RNA in situ) PMID:17092952
- pou3f3a: (Adult, RNA in situ) PMID:9507055
- prdm5: (Larval:Days 14-20, RNA in situ) PMID:19169355
- barhl1a (BarH like homeobox 1a): (Hatching:Long-pec, RNA in situ) PMID:22103894
- cdh2: (Hatching:Long-pec, immunohistochemistry) PMID:12020083; (Adult, immunohistochemistry) PMID:12020083; 2 more
- sema3fa: (Larval:Days 7-13, RNA in situ) PMID:33595613
- fbxw11b: (Larval:Day 4, RNA in situ) PMID:31402090
- lhx9: (Larval:Day 6, RNA in situ) PMID:33579692; (Larval:Day 5, RNA in situ) PMID:33579692
- dnmt3bb.2: (Larval:Day 4, RNA in situ) PMID:24123478; (Larval:Protruding-mouth, RNA in situ) PMID:24123478; 1 more
- ncapg: (Hatching:Long-pec, RNA in situ) PMID:19586528; (Larval:Protruding-mouth, RNA in situ) PMID:19586528
- sox11a: (Larval:Protruding-mouth, RNA in situ) PMID:25010521
- smc4: (Larval:Protruding-mouth, RNA in situ) PMID:19723591; (Larval:Day 5, RNA in situ) PMID:19723591
- ncapd2: (Hatching:Long-pec, RNA in situ) PMID:19586528
- cdon: (Hatching:Long-pec, RNA in situ) PMID:25001599
- alcama: (Adult, immunohistochemistry) PMID:24154521; (Hatching:Long-pec, immunohistochemistry) PMID:30067812; 1 more
- sdk1a: (Larval:Day 4, RNA in situ) PMID:30078982
- ran (RAN, member RAS oncogene family): (Larval:Protruding-mouth, RNA in situ) PMID:26864484
- sh3bgrl3: (Hatching:Long-pec, RNA in situ) PMID:27233781
- fgfr1b: (Hatching:Long-pec, RNA in situ) PMID:23850987; (Hatching:Pec-fin, RNA in situ) PMID:23850987
- unc119b: (Larval:Day 4, RNA in situ) PMID:31055152
- clrn1: (Larval:Day 5, RNA in situ) PMID:24045267; (Larval:Days 7-13, RNA in situ) PMID:24045267; 1 more
- foxg1b (forkhead box G1b): (Larval:Day 5, RNA in situ) PMID:19379839; (Larval:Protruding-mouth, RNA in situ) PMID:19379839
- tp53 (tumor protein p53): (Hatching:Long-pec, RNA in situ) PMID:26225764
- fzd5: (Hatching:Long-pec, RNA in situ) PMID:40401611
- prps1a: (Larval:Day 5, RNA in situ) PMID:27425195
- qdprb.1: (Larval:Protruding-mouth, RNA in situ) PMID:30995231; (Hatching:Long-pec, RNA in situ) PMID:30995231
- dnmt3bb.1: (Larval:Day 4, RNA in situ) PMID:24123478; (Larval:Day 4, RNA in situ) PMID:24509247; 4 more
- crk: (Larval:Protruding-mouth, RNA in situ) PMID:34268820; (Hatching:Long-pec, RNA in situ) PMID:34268820
- cabin1: (Larval:Protruding-mouth, RNA in situ) PMID:20652955
- notch1a: (Larval:Day 4, RNA in situ) PMID:22659140; (Hatching:Pec-fin, RNA in situ) PMID:26580854; 3 more
- tenm4: (Hatching:Long-pec, RNA in situ) PMID:30914911
- trnt1: (Hatching:Long-pec, RNA in situ) PMID:26494905
- eftud2: (Larval:Protruding-mouth, RNA in situ) PMID:26118977; (Hatching:Long-pec, RNA in situ) PMID:26118977
- llgl2: (Larval:Protruding-mouth, immunohistochemistry) PMID:31015218; (Larval:Day 5, immunohistochemistry) PMID:31015218
- slitrk1: (Larval:Protruding-mouth, RNA in situ) PMID:24123428
- psmd6: (Hatching:Long-pec, RNA in situ) PMID:20724448; (Larval:Protruding-mouth, RNA in situ) PMID:20724448
- grem2b: (Larval:Protruding-mouth, RNA in situ) PMID:16921498
- cad: (Hatching:Long-pec, RNA in situ) PMID:23737474
- ptch1: (Juvenile:Days 30-44, RNA in situ) PMID:22003118; (Larval:Protruding-mouth, RNA in situ) PMID:19840373
- fgfr1a: (Larval:Protruding-mouth, RNA in situ) PMID:23850987; (Hatching:Long-pec, RNA in situ) PMID:23850987; 1 more
- dnmt3aa: (Hatching:Long-pec, RNA in situ) PMID:24123478
- nes: (Hatching:Long-pec, RNA in situ) PMID:17651502; (Larval:Protruding-mouth, RNA in situ) PMID:17651502; 2 more
- cdk1: (Larval:Protruding-mouth, RNA in situ) PMID:33832859
- nr2e1: (Hatching:Long-pec, RNA in situ) PMID:17127102; (Larval:Protruding-mouth, RNA in situ) PMID:17997606
- bmp7b: (Hatching:Long-pec, RNA in situ) PMID:18602348
- her2: (Juvenile:Days 45-89, RNA in situ) PMID:16872490
- dscama: (Hatching:Long-pec, RNA in situ) PMID:30078982
- sox9b: (Hatching:Pec-fin, RNA in situ) PMID:19210963; (Hatching:Long-pec, RNA in situ) PMID:19210963
- arl6ip1: (Larval:Day 4, RNA in situ) PMID:19097054
- plod3: (Hatching:Long-pec, RNA in situ) PMID:31669351
- her4.1: (Hatching:Pec-fin, RNA in situ) PMID:26580854; (Larval:Protruding-mouth, RNA in situ) PMID:25106852; 1 more
- sdk2a: (Larval:Day 4, RNA in situ) PMID:30078982
- aspm: (Hatching:Long-pec, RNA in situ) PMID:21620798; (Hatching:Long-pec, RNA in situ) PMID:24153002; 1 more
- rlbp1a: (Larval:Day 5, RNA in situ) PMID:18502992
- pds5b: (Hatching:Long-pec, RNA in situ) PMID:19723591
- hspa8: (Larval:Day 4, RNA in situ) PMID:36576422; (Hatching:Long-pec, RNA in situ) PMID:36576422
- smc1al: (Hatching:Long-pec, RNA in situ) PMID:19723591
- mcm3: (Hatching:Long-pec, RNA in situ) PMID:23737474
- slbp (stem-loop histone mRNA binding protein): (Larval:Protruding-mouth, RNA in situ) PMID:25106852
- vsx2: (Hatching:Pec-fin, RNA in situ) PMID:9368856; (Larval:Protruding-mouth, RNA in situ) PMID:20860823; 12 more
- myca: (Hatching:Long-pec, RNA in situ) PMID:23737474; (Hatching:Long-pec, RNA in situ) PMID:25106852
- mab21l2: (Hatching:Long-pec, RNA in situ) PMID:25719200; (Hatching:Long-pec, RNA in situ) PMID:36576422; 3 more
- tfe3b: (Larval:Protruding-mouth, RNA in situ) PMID:21932325
- gins2: (Hatching:Long-pec, RNA in situ) PMID:32548116
- prkcz: (Hatching:Pec-fin, RNA in situ) PMID:17223574
- hes4 (hes family bHLH transcription factor 4): (Larval:Protruding-mouth, RNA in situ) PMID:32647335
- mtrex: (Larval:Protruding-mouth, RNA in situ) PMID:17542649; (Larval:Day 4, RNA in situ) PMID:17542649; 1 more
- snrnp200: (Larval:Day 5, RNA in situ) PMID:33553197; (Larval:Protruding-mouth, RNA in situ) PMID:33553197
- ube2ib: (Larval:Day 4, RNA in situ) PMID:17035631
- ofcc1: (Hatching:Long-pec, RNA in situ) PMID:25963169
- foxo6a: (Larval:Protruding-mouth, RNA in situ) PMID:28154937; (Larval:Day 4, RNA in situ) PMID:28154937
- ncaph: (Hatching:Long-pec, RNA in situ) PMID:19586528
- dnmt3ba: (Hatching:Long-pec, RNA in situ) PMID:24123478; (Larval:Protruding-mouth, RNA in situ) PMID:24123478; 1 more
- crb1: (Larval:Protruding-mouth, RNA in situ) PMID:16713951
- mir92b: (Larval:Day 5, RNA in situ) PMID:17711588; (Adult, RNA in situ) PMID:17711588
- mir454a (microRNA 454a): (Larval:Day 5, RNA in situ) PMID:17711588
- septin10: (Hatching:Long-pec, RNA in situ) PMID:39672481
- neurod4: (Hatching:Long-pec, RNA in situ) PMID:23902762
- meis1b: (Hatching:Long-pec, RNA in situ) PMID:20809932
- sox4b: (Larval:Protruding-mouth, RNA in situ) PMID:25557621
- map7d1a: (Hatching:Pec-fin, RNA in situ) PMID:16603149
- mex3b: (Larval:Protruding-mouth, RNA in situ) PMID:20549708; (Hatching:Long-pec, RNA in situ) PMID:16603149; 2 more
- her4.5: (Hatching:Long-pec, RNA in situ) PMID:16603149
- mdka: (Larval:Day 5, RNA in situ) PMID:25803551; (Larval:Day 5, RNA in situ) PMID:19263476; 8 more
- smarcad1b: (Hatching:Long-pec, RNA in situ) PMID:34296799
- dnmt3bb.3: (Larval:Day 4, RNA in situ) PMID:24123478; (Hatching:Long-pec, RNA in situ) PMID:24123478; 1 more
- prune2: (Hatching:Long-pec, RNA in situ) PMID:28300657
- trpm1b: (Larval:Day 5, RNA in situ) PMID:23908157; (Larval:Protruding-mouth, RNA in situ) PMID:23908157; 1 more
- tbl3: (Larval:Protruding-mouth, RNA in situ) PMID:22659140
- meis2a: (Larval:Day 4, RNA in situ) PMID:18216175
- hspa5 (heat shock protein family A (Hsp70) member 5): (Hatching:Long-pec, RNA in situ) PMID:36576422; (Larval:Day 4, RNA in situ) PMID:36576422
- mif: (Hatching:Long-pec, RNA in situ) PMID:18068224
- slitrk3b: (Larval:Protruding-mouth, RNA in situ) PMID:24123428
- rtn4a: (Larval:Protruding-mouth, RNA in situ) PMID:19041397; (Hatching:Long-pec, RNA in situ) PMID:19041397
- chaf1b: (Hatching:Long-pec, RNA in situ) PMID:18156805
- mycn: (Hatching:Long-pec, RNA in situ) PMID:23737474
- rxrga: (Larval:Days 14-20, RNA in situ) PMID:29422031; (Juvenile:Days 30-44, RNA in situ) PMID:29422031
- dscamb: (Larval:Day 4, RNA in situ) PMID:30078982
- sdk1b: (Larval:Day 4, RNA in situ) PMID:30078982
- plxna1a: (Hatching:Long-pec, RNA in situ) PMID:29107805
- smc2: (Larval:Day 5, RNA in situ) PMID:19723591; (Larval:Protruding-mouth, RNA in situ) PMID:19723591
- pold1: (Hatching:Long-pec, RNA in situ) PMID:16096653
- pim1: (Hatching:Long-pec, RNA in situ) PMID:23300608; (Larval:Day 5, RNA in situ) PMID:23300608
- unc119a1: (Larval:Day 4, RNA in situ) PMID:31055152
- sgo1: (Hatching:Long-pec, RNA in situ) PMID:35275424
- dld: (Hatching:Pec-fin, RNA in situ) PMID:26580854
- rx2: (Juvenile:Days 45-89, RNA in situ) PMID:16872490; (Larval:Protruding-mouth, RNA in situ) PMID:20549708; 3 more
- uhrf1: (Larval:Day 4, RNA in situ) PMID:21126517; (Hatching:Long-pec, RNA in situ) PMID:23737474; 1 more
- sox4a: (Larval:Protruding-mouth, RNA in situ) PMID:25557621
- slitrk5a: (Larval:Protruding-mouth, RNA in situ) PMID:24123428
- cadm2a (cell adhesion molecule 2a): (Hatching:Long-pec, RNA in situ) PMID:18095341
- rx1: (Juvenile:Days 45-89, RNA in situ) PMID:16872490; (Hatching:Long-pec, RNA in situ) PMID:30067812; 9 more
- top2a: (Larval:Protruding-mouth, RNA in situ) PMID:33832859
- notch1b: (Juvenile:Days 45-89, RNA in situ) PMID:16872490
- cdkn1ca: (Hatching:Long-pec, RNA in situ) PMID:30067812; (Hatching:Long-pec, RNA in situ) PMID:21565180; 5 more
- mycbp: (Hatching:Long-pec, RNA in situ) PMID:31178398; (Larval:Protruding-mouth, RNA in situ) PMID:31178398
- dnmt3ab: (Hatching:Long-pec, RNA in situ) PMID:24123478
- col15a1b: (Larval:Day 5, RNA in situ) PMID:31178691; (Larval:Day 5, RNA in situ) PMID:20549708; 4 more
- unc119a2: (Larval:Day 4, RNA in situ) PMID:31055152
- tfec: (Hatching:Pec-fin, RNA in situ) PMID:21932325
- ccnd1: (Larval:Day 5, RNA in situ) PMID:31178691; (Pharyngula:High-pec, RNA in situ) PMID:16603149; 18 more
- gpm6bb: (Larval:Days 21-29, RNA in situ) PMID:16289898
- wnt11: (Hatching:Long-pec, RNA in situ) PMID:26713625
- mcm5: (Larval:Protruding-mouth, RNA in situ) PMID:16721065
- kars1: (Larval:Protruding-mouth, RNA in situ) PMID:34172899; (Hatching:Long-pec, RNA in situ) PMID:34172899
- hes1: (Juvenile:Days 45-89, RNA in situ) PMID:16872490
- sdk2b: (Larval:Day 4, RNA in situ) PMID:30078982
- wnt4: (Hatching:Long-pec, RNA in situ) PMID:26713625
- pxna: (Hatching:Long-pec, immunohistochemistry) PMID:16973147
- fbl: (Hatching:Long-pec, RNA in situ) PMID:29477341; (Larval:Protruding-mouth, immunohistochemistry) PMID:29477341; 1 more
- foxi1: (Hatching:Long-pec, RNA in situ) PMID:23737474
- mab21l1: (Larval:Day 5, RNA in situ) PMID:21360786
- neurod1: (Juvenile:Days 45-89, RNA in situ) PMID:16872490
- cadm4: (Hatching:Long-pec, RNA in situ) PMID:18095341
- mych: (Hatching:Long-pec, RNA in situ) PMID:23737474
- gdf6a: (Hatching:Long-pec, RNA in situ) PMID:23737474; (Larval:Day 4, RNA in situ) PMID:23737474
- rab11fip4a: (Larval:Day 4, RNA in situ) PMID:16457799
- crkl: (Hatching:Long-pec, RNA in situ) PMID:34268820
- sod2: (Larval:Protruding-mouth, RNA in situ) PMID:31178398
- crb2a: (Larval:Protruding-mouth, RNA in situ) PMID:16713951; (Larval:Days 7-13, RNA in situ) PMID:17092952
- cenpw (centromere protein W): (Hatching:Long-pec, RNA in situ) PMID:21838932
- foxi2: (Hatching:Long-pec, RNA in situ) PMID:23737474
- wnt4b (wingless-type MMTV integration site family, member 4b): (Hatching:Long-pec, RNA in situ) PMID:26713625
- pcna: (Larval:Day 5, RNA in situ) PMID:19723591; (Juvenile:Days 45-89, immunohistochemistry) PMID:16872490; 14 more
- foxo6b: (Larval:Protruding-mouth, RNA in situ) PMID:28154937; (Larval:Day 4, RNA in situ) PMID:28154937
- septin12: (Hatching:Long-pec, RNA in situ) PMID:39672481
- dscaml1: (Larval:Protruding-mouth, RNA in situ) PMID:30078982
- atp11a: (Larval:Day 4, RNA in situ) PMID:32344036; (Larval:Protruding-mouth, RNA in situ) PMID:32344036
- wnt2: (Hatching:Long-pec, RNA in situ) PMID:26713625
- cat: (Larval:Protruding-mouth, RNA in situ) PMID:31178398
- rxrgb (retinoid X receptor, gamma b): (Juvenile:Days 30-44, RNA in situ) PMID:29422031; (Larval:Days 14-20, RNA in situ) PMID:29422031
- dla: (Hatching:Long-pec, RNA in situ) PMID:22981606; (Hatching:Pec-fin, RNA in situ) PMID:26580854
- chd7: (Larval:Day 4, immunohistochemistry) PMID:36343670; (Larval:Day 5, immunohistochemistry) PMID:36343670; 1 more
- napbb (N-ethylmaleimide-sensitive factor attachment protein, beta b): (Hatching:Pec-fin, RNA in situ) PMID:23725763; (Hatching:Long-pec, RNA in situ) PMID:23725763
- cadm1a: (Hatching:Long-pec, RNA in situ) PMID:18095341
- dnmt1 (DNA methyltransferase 1): (Larval:Day 4, RNA in situ) PMID:21126517; (Larval:Day 5, RNA in situ) PMID:21126517
- her4.2: (Larval:Protruding-mouth, RNA in situ) PMID:31178398; (Hatching:Long-pec, RNA in situ) PMID:31178398
- ascl1a: (Hatching:Long-pec, RNA in situ) PMID:22981606; (Hatching:Pec-fin, RNA in situ) PMID:26580854; 1 more
- smarcad1a: (Hatching:Long-pec, RNA in situ) PMID:34296799
- rad21a: (Hatching:Long-pec, RNA in situ) PMID:19723591; (Juvenile:Days 45-89, RNA in situ) PMID:19723591
- st3gal5: (Hatching:Long-pec, RNA in situ) PMID:25534026
- axin2: (Hatching:Long-pec, RNA in situ) PMID:30067812
- stil (STIL centriolar assembly protein): (Hatching:Long-pec, RNA in situ) PMID:24153002; (Larval:Protruding-mouth, RNA in situ) PMID:24153002
- foxo4 (forkhead box O4): (Larval:Day 4, RNA in situ) PMID:28154937; (Larval:Protruding-mouth, RNA in situ) PMID:28154937
- fancc: (Hatching:Long-pec, RNA in situ) PMID:16603149
- dnajc9: (Hatching:Long-pec, RNA in situ) PMID:26786512
- lgr4: (Larval:Day 4, RNA in situ) PMID:21570488
- ccna2: (Hatching:Long-pec, RNA in situ) PMID:26225764
- insm1a: (Larval:Protruding-mouth, RNA in situ) PMID:31602413
- elovl2: (Larval:Days 7-13, RNA in situ) PMID:33276584; (Adult, RNA in situ) PMID:33276584
- foxq2: (Larval:Day 5, RNA in situ) PMID:34613771; (Larval:Protruding-mouth, RNA in situ) PMID:34613771
- dlc: (Juvenile:Days 45-89, RNA in situ) PMID:16872490; (Hatching:Long-pec, RNA in situ) PMID:18506771; 3 more
- atoh7 (atonal bHLH transcription factor 7): (Hatching:Long-pec, RNA in situ) PMID:22540019; (Hatching:Long-pec, RNA in situ) PMID:25106852; 12 more
- fgfr3: (Larval:Days 21-29, RNA in situ) PMID:29630949
- prr12b: (Larval:Protruding-mouth, RNA in situ) PMID:38674426
- pax6b: (Pharyngula:Prim-25, RNA in situ) PMID:16603149; (Hatching:Long-pec, RNA in situ) PMID:16603149; 1 more
- smc3: (Hatching:Long-pec, RNA in situ) PMID:19723591
- sox11b: (Larval:Protruding-mouth, RNA in situ) PMID:25010521
- wdr36: (Larval:Protruding-mouth, RNA in situ) PMID:18469340; (Hatching:Long-pec, RNA in situ) PMID:18469340; 1 more
- ptf1a: (Larval:Day 5, RNA in situ) PMID:23405257; (Larval:Protruding-mouth, RNA in situ) PMID:23405257; 2 more
- iqgap3: (Larval:Day 5, RNA in situ) PMID:26286209; (Hatching:Long-pec, RNA in situ) PMID:26286209
- chpf2 (chondroitin polymerizing factor 2): (Larval:Protruding-mouth, RNA in situ) PMID:23703795

Structure: ciliary marginal zone
Proliferative region at the periphery of the retina where retinal stem cells are located. After 60 hpf, the CMZ is the source of most retinal growth.
Identifier: ZFA:0001289
Synonyms: circumferential germinal zone; CMZ; peripheral growth zone; retinal ciliary marginal zone
Parent terms: is a anatomical entity; is a proliferative region; part of retina
